Phenotype: Proximal finger symphalangism
Species: Homo sapiens
Database: Human Phenotype Ontology gene annotations
Description: The term proximal symphalangism refers to a bony fusion of the middle and proximal phalanges of the digits of the hand, in other words the proximal interphalangeal joint (PIJ) is missing which can be seen either on x-rays or as an absence of the proximal interphalangeal finger creases.
Identifier: HP:0006152
Synonyms: Fused innermost hinge joints; Proximal interphalangeal joint synostoses; Proximal symphalangism of hands
Parent terms: is a Finger symphalangism; is a Proximal symphalangism
Child terms with annotated genes: Proximal fifth finger symphalangism (4); Proximal fourth finger symphalangism (1)

Genes with this phenotype in their diseases (3):
- NOG (noggin): brachydactyly type B2 (OMIM:611377, 16/16); tarsal-carpal coalition syndrome (OMIM:186570, frequent); proximal symphalangism 1 (OMIM:185800, 2/2)
- PTDSS1 (phosphatidylserine synthase 1): Lenz-Majewski hyperostotic dwarfism (OMIM:151050, 5/5)
- CHSY1 (chondroitin sulfate synthase 1): Temtamy preaxial brachydactyly syndrome (ORPHA:363417, frequent)

Further genes annotated to more specific terms (3):
BHLHA9 GDF5 ROR2
